# allergic disease

Organism: Homo sapiens
Source: Alliance of Genome Resources disease annotations
Further genes annotated only to more specific terms: 386
Evidence codes: IAGP association of genotype and phenotype; IDA direct assay; IEA electronic annotation; IEP expression pattern; IGI genetic interaction; IMP mutant phenotype

An immune system disease that is an exaggerated immune response to allergens, such as insect venom, dust mites, pollen, pet dander, drugs or some foods.

Associated genes (70):
- HLA-DRB1 (major histocompatibility complex, class II, DR beta 1): implicated, IAGP PMID:10689122; IAGP PMID:16112029; IAGP PMID:15853900
- HLA-B (major histocompatibility complex, class I, B): implicated via orthology, IEA based on RT1-A1 (Rno)
- PTGS1 (prostaglandin-endoperoxide synthase 1): implicated via orthology, IEA based on Ptgs1 (Rno)
- CYSLTR1 (cysteinyl leukotriene receptor 1): implicated, IAGP PMID:16776674
- INS (insulin): implicated, IDA PMID:20667094
- COL6A5 (collagen type VI alpha 5 chain): implicated, IAGP PMID:19961619
- DHODH (dihydroorotate dehydrogenase (quinone)): implicated via orthology, IEA based on Dhodh (Rno)
- ARHGAP28 (Rho GTPase activating protein 28): implicated, IAGP PMID:33768542
- FCGR2A (Fc gamma receptor IIa): implicated, IAGP PMID:23545275; IMP PMID:26396093
- ARG1 (arginase 1): implicated, IAGP PMID:16387594
- KIF3A (kinesin family member 3A): implicated, IAGP PMID:21912604
- GSTP1 (glutathione S-transferase pi 1): implicated, IAGP PMID:20526719
- CCL5 (C-C motif chemokine ligand 5): marker via orthology, IEA based on Ccl5 (Rno)
- VCAM1 (vascular cell adhesion molecule 1): implicated via orthology, IEA based on Vcam1 (Rno)
- GSTM1 (glutathione S-transferase mu 1): implicated, IAGP PMID:16580705
- HP (haptoglobin): implicated, IDA PMID:12147031
- HLA-DQA2 (major histocompatibility complex, class II, DQ alpha 2): implicated via orthology, IEA based on RT1-Ba (Rno)
- IL4 (interleukin 4): marker, IEP PMID:28095662
- PTGS2 (prostaglandin-endoperoxide synthase 2): implicated via orthology, IEA based on Ptgs2 (Rno)
- CTSS (cathepsin S): implicated, IMP PMID:16631730
- NPSR1 (neuropeptide S receptor 1): implicated, IAGP PMID:19996348
- HLA-DRA (major histocompatibility complex, class II, DR alpha): implicated, IDA PMID:9104792
- SPINK5 (serine peptidase inhibitor Kazal type 5): implicated, IAGP PMID:11544479
- RORA (RAR related orphan receptor A): implicated, IAGP PMID:30539779
- HLA-F (major histocompatibility complex, class I, F): implicated via orthology, IEA based on RT1-A1 (Rno)
- HLA-C (major histocompatibility complex, class I, C): implicated via orthology, IEA based on RT1-A1 (Rno)
- CXCR3 (C-X-C motif chemokine receptor 3): implicated via orthology, IEA based on Cxcr3 (Rno)
- IL13 (interleukin 13): implicated, IAGP PMID:11588017; IAGP PMID:16024972
- ADRB1 (adrenoceptor beta 1): implicated via orthology, IEA based on Adrb1 (Rno)
- HLA-DQA1 (major histocompatibility complex, class II, DQ alpha 1): implicated, IAGP PMID:16112029; IAGP PMID:10202362; IAGP PMID:15853900 | implicated via orthology, IEA based on RT1-Ba (Rno)
- IFNGR1 (interferon gamma receptor 1): marker, IEP PMID:15108702
- IL21 (interleukin 21): marker, IEP PMID:29311948
- IL17A (interleukin 17A): implicated via orthology, IEA based on Il17a (Rno)
- ICAM1 (intercellular adhesion molecule 1): marker, IEP PMID:15587302; IEP PMID:7524984
- CCL2 (C-C motif chemokine ligand 2): marker via orthology, IEA based on Ccl2 (Rno)
- BTK (Bruton tyrosine kinase): implicated via orthology, IEA based on Btk (Rno)
- CCL13 (C-C motif chemokine ligand 13): marker via orthology, IEA based on Ccl11 (Rno)
- GSDMB (gasdermin B): implicated, IAGP PMID:33963941
- MS4A2 (membrane spanning 4-domains A2): implicated, IAGP PMID:8817330
- RCBTB1 (RCC1 and BTB domain containing protein 1): implicated, IGI PMID:20717939
- LTC4S (leukotriene C4 synthase): implicated, IAGP PMID:16211251
- HLA-G (major histocompatibility complex, class I, G): implicated via orthology, IEA based on RT1-A1 (Rno)
- CCR1 (C-C motif chemokine receptor 1): implicated, IMP PMID:16493073
- PTPRD (protein tyrosine phosphatase receptor type D): implicated, IAGP PMID:27281273
- CCL11 (C-C motif chemokine ligand 11): marker via orthology, IEA based on Ccl11 (Rno)
- GATA3 (GATA binding protein 3): marker via orthology, IEA based on Gata3 (Rno)
- CDHR3 (cadherin related family member 3): implicated, IDA PMID:30584054
- AKR1B1 (aldo-keto reductase family 1 member B): implicated via orthology, IEA based on Akr1b1 (Rno)
- MIF (macrophage migration inhibitory factor): implicated, IAGP PMID:14962818
- FCGR3A (Fc gamma receptor IIIa): implicated, IMP PMID:22025730
- FGF2 (fibroblast growth factor 2): implicated, IDA PMID:16507899
- LTA (lymphotoxin alpha): marker, IEP PMID:22545387 | implicated, IAGP PMID:11591192
- XPC (XPC complex subunit, DNA damage recognition and repair factor): implicated, IAGP PMID:26655675
- PHF11 (PHD finger protein 11): implicated, IGI PMID:20717939
- HLA-H (major histocompatibility complex, class I, H (pseudogene)): implicated via orthology, IEA based on RT1-A1 (Rno)
- NOS2 (nitric oxide synthase 2): implicated, IAGP PMID:11692109; IAGP PMID:17177683
- SELP (selectin P): implicated, IAGP PMID:12929084
- CABS1 (calcium binding protein, spermatid associated 1): implicated, IDA PMID:25632019
- TLR4 (toll like receptor 4): implicated, IAGP PMID:20085599
- EGFR (epidermal growth factor receptor): implicated, IAGP PMID:20357714
- DENND1B (DENN domain containing 1B): implicated, IAGP PMID:28668455
- ARG2 (arginase 2): implicated, IAGP PMID:16387594
- CD14 (CD14 molecule): implicated, IAGP PMID:19222419
- HLA-DQB2 (major histocompatibility complex, class II, DQ beta 2): implicated via orthology, IEA based on RT1-Bb (Rno)
- HLA-DQB1 (major histocompatibility complex, class II, DQ beta 1): implicated, IAGP PMID:20684489; IAGP PMID:15853900; IAGP PMID:16112029; 2 more | implicated via orthology, IEA based on RT1-Bb (Rno)
- CMA1 (chymase 1): marker, IEP PMID:17081716
- TAP1 (transporter 1, ATP binding cassette subfamily B member): implicated, IAGP PMID:11591192
- AGT (angiotensinogen): marker, IEP PMID:1422942 | implicated, IAGP PMID:10200023
- CHIT1 (chitinase 1): implicated, IAGP PMID:17693102
- ACE (angiotensin I converting enzyme): implicated, IAGP PMID:10200023

Shown not to apply (1):
- NOS2 : not implicated, IAGP PMID:10673365

Identifier: DOID:1205
Synonyms: allergic hypersensitivity disease; allergic reaction; allergic reactions; allergies; allergy; atopy
Parent terms: is a immune system disease
Child terms with annotated genes: erythema multiforme (11); drug allergy (45); gastrointestinal allergy (4); latex allergy (2); Sweet syndrome (3); extrinsic asthma (40); pleural tuberculosis (13); aspergillosis (35); hypersensitivity reaction type III disease (20); Delayed Hypersensitivity (90); Immediate Hypersensitivity (411); Environmental Illness (1)
